calcium ion transmembrane transport
Homo sapiens, miEAA, miRPathDB GO Biological process mature

microRNAs (1):
- hsa-miR-4670-5p
